GO0007026 negative regulation of microtubule depolymerization
Mus musculus, miEAA, miRWalk GO mature

microRNAs (15):
mmu-miR-26a-5p, mmu-miR-17-5p, mmu-miR-362-5p, mmu-miR-15a-5p, mmu-miR-9-5p, mmu-miR-541-5p, mmu-miR-301b-3p, mmu-miR-425-5p, mmu-miR-7b-5p, mmu-miR-34b-5p, mmu-miR-324-3p, mmu-miR-758-3p, mmu-miR-30e-5p, mmu-miR-223-3p, mmu-miR-181a-5p
